negative regulation of signal transduction (GO:0009968)
Danio rerio, FishEnrichr library GO Biological Process GeneRIF Predicted zscore

Set type: genes predicted for the term from their co-expression with genes already linked to it

Genes (83):
ackr3b acvrl1 adgra2 ahr2 aqp8a.1 bmp10 cav1 cavin1b ccdc80 cd2ap cdh5 creb3l2 crip2 ddit3 dll4 dusp6 egfl7 egr1 ehd1b eng epas1b esama f10 fhl1b fosl2
foxc1b foxo1a foxo4 gadd45aa gadd45ab gas6 gna12a havcr1 heg1 hspg2 igf2b igfbp1a il4r.1 il6st itgb1a jdp2b kank3 kdr kdrl klf6a ltbp3 lyn mafba mcamb mmp14b
mmp15b msna msrb3 myo1cb myo1ea net1 notch1b optn pdgfra pgrmc1 piezo1 pmaip1 prkar1aa qki2 rhoua rock2a rpl36 sdc2 slc20a1b smad1 socs3a sox18 sox7 spry4 srgap2
tgfb3 tie1 tlr5b tmem88a tnfrsf1a trpv4 zbtb16a zeb1b
